Organism: Danio rerio
Source: FishEnrichr library GO Biological Process 2018
Set type: genes annotated to a Gene Ontology biological process

Genes (51):
desma alpk3a lmod2a tpm1 tnnt3b myom2b cacnb1 tnni2a igfn1 mybpc3 mylkb tmod1 tnni4b tpcn2 obsl1b mylka myom3 mybpc1 tnnt2e obsl1a lmod1b tmod4 tmod2 tpm4a mybpha
tnni1a ttn.2 myom1b tpm2 tnnt3a myom2a tnnt2c tnni1d mybphb lmod3 tnni4a tnni1c dmd mybpc2a desmb hmcn2 tnni1b myom1a lmod2b tpm4b tnni2b tnnt2d mybpc2b tpm3 tnnt1
tpma

Gene list: muscle contraction (GO:0006936)
